Disease: Cornea Plana 2
Species: Homo sapiens
Database: Rat Genome Database disease ontology annotations
Identifier: DOID:9002263
Synonyms: CNA2; CORNEA PLANA 2, AUTOSOMAL RECESSIVE; KERA-RELATED DISORDER
Parent terms: is a cornea plana; is a Hereditary Eye Diseases
Evidence codes: EXP inferred from experiment; IAGP association of genotype and phenotype

Genes annotated directly (1):
- KERA (keratocan): EXP from CTD; IAGP from ClinVar; IAGP from OMIM; 3 more
